AKT2 (AKT serine/threonine kinase 2)
Homo sapiens, KEA3, mentha library

Content: binding partners from mentha

Interacting proteins (70):
ABCG8, AKT1, AP4M1, APOA1, APOB, APP, APPL1, CASP3, CCL14, CDC37, CDK3, CDKN1A, CHUK, CLIP3, CSK, EGFR, EGLN1, EIF4EBP1, ESR1, FAT3, FSHR, GGA1, GRK5, GSK3B, HSP90AA1,
HSP90AB1, LRRK2, MAP3K5, MTCP1, NAMPT, NR2F2, NSMCE4A, PDHA1, PDK1, PDPK1, PICK1, PIK3CB, PIK3CD, PLEKHO1, PNPLA3, POFUT1, POLR1B, PPP2CA, PRKCZ, PRKDC, PSMD9, RACGAP1, REL, RPE, SETDB1,
SH3RF1, SKI, SNX27, SORBS2, SORBS3, SPRR2A, STEAP4, TCL1A, TCL1B, TFAP2C, TMED2, TMEM17, TPM2, TTC3, UBB, UBE2O, USP9Y, VHL, VIM, XIAP
